Organism: Homo sapiens
Source: CellMarker 2.0
Tissue: Liver
Condition: Hepatocellular Cancer

Marker genes (3):
- CD19 (CD19 molecule): experiment (PMID 34026328)
- CD79A (CD79a molecule): experiment (PMID 34026328)
- MS4A1 (membrane spanning 4-domains A1): reported as CD20; experiment (PMID 32002283)

Cell type: B cell, Liver, Hepatocellular Cancer
Cell Ontology: CL:0000236
Papers: A classification based on tumor budding and immune score for patients with hepatocellular carcinoma. Oncoimmunology 2020 (PMID 32002283) | ncRNAs-mediated high expression of SEMA3F correlates with poor prognosis and tumor immune infiltration of hepatocellular carcinoma. Molecular therapy. Nucleic acids 2021 (PMID 34026328)
